Gene set: glutathione transmembrane transporter activity
Species: Homo sapiens
Database: Harmonizome dataset GO Molecular Function Annotations 2025
Link: http://amigo.geneontology.org/amigo/term/GO:0034634
Set type: molecular function
Association: gene-molecular function associations from curated gene annotations
Measurement: association by literature curation

Genes (7):
- ABCC1 (ATP binding cassette subfamily C member 1 (ABCC1 blood group))
- ABCC4 (ATP binding cassette subfamily C member 4 (PEL blood group))
- ABCC5 (ATP binding cassette subfamily C member 5)
- GJA1 (gap junction protein alpha 1)
- SLC13A3 (solute carrier family 13 member 3)
- SLC25A39 (solute carrier family 25 member 39)
- SLC25A40 (solute carrier family 25 member 40)
